Organism: Homo sapiens
Source: Enrichr library PFOCR Pathways 2023
Set type: genes read from a pathway figure of a published paper
Resource: https://pfocr.wikipathways.org/

Genes (26):
- PTGS1 (prostaglandin-endoperoxide synthase 1)
- MME (membrane metalloendopeptidase)
- CDH6 (cadherin 6)
- MEIS1 (Meis homeobox 1)
- ENPP2 (ectonucleotide pyrophosphatase/phosphodiesterase 2)
- PITX2 (paired like homeodomain 2)
- RARB (retinoic acid receptor beta)
- WT1 (WT1 transcription factor)
- DHRS3 (dehydrogenase/reductase 3)
- F3 (coagulation factor III, tissue factor)
- PLAT (plasminogen activator, tissue type)
- MGP (matrix Gla protein)
- RARRES2 (retinoic acid receptor responder 2)
- CTSK (cathepsin K)
- NR2F1 (nuclear receptor subfamily 2 group F member 1)
- HOXA4 (homeobox A4)
- RARRES1 (retinoic acid receptor responder 1)
- CDKN2B (cyclin dependent kinase inhibitor 2B)
- TNC (tenascin C)
- ALDH1A1 (aldehyde dehydrogenase 1 family member A1)
- HOXA5 (homeobox A5)
- RDH10 (retinol dehydrogenase 10)
- CRYAB (crystallin alpha B)
- RARS1 (arginyl-tRNA synthetase 1)
- ALDH1A3 (aldehyde dehydrogenase 1 family member A3)
- ALDH1A2 (aldehyde dehydrogenase 1 family member A2)

Gene list: PMC5160413 F1
Study: PMC5160413
